BSCL2 (Homo sapiens): relations recorded in MSigDB transcription factor motif sets

BSCL2 has its expression controlled by ATF3; HNF1A; KLF12; LEF1; MAFG; MYB; NFE2L1; PTF1A; REPIN1; SP1; TCF3; TFAP4; TP53; UBP1; ZEB1.